beta-ketoadipate pathway
Pseudomonas aeruginosa PAO1, Gene Ontology annotations

A pathway of aromatic compound degradation by ortho-cleavage; one branch converts protocatechuate, derived from phenolic compounds, to beta-ketoadipate, and the other branch converts catechol, generated from various aromatic hydrocarbons, amino aromatics, and lignin monomers, also to beta-ketoadipate. Two additional steps accomplish the conversion of beta-ketoadipate to tricarboxylic acid cycle intermediates.

Identifier: GO:0042952
Parent terms: is a catabolic process
Aspect: biological process
Evidence codes: IEA electronic annotation

Genes annotated directly: involved in, IEA (10):
- PA0226 (CoA transferase subunit A)
- pcaD (3-oxoadipate enol-lactonase)
- PA0480 (3-oxoadipate enol-lactonase)
- dhcA (dehydrocarnitine CoA transferase subunit A)
- pcaB (3-carboxy-cis,cis-muconate cycloisomerase)
- catC (muconolactone delta-isomerase)
- PA0227 (CoA transferase subunit B)
- catA (catechol 1,2-dioxygenase)
- dhcB (dehydrocarnitine CoA transferase subunit B)
- pcaF (beta-ketoadipyl CoA thiolase)
